Enhydra lutris: curated Gene Ontology annotations
Source: UniProt-GOA
Evidence codes: ISS sequence or structural similarity

cytoplasm (cellular component, GO:0005737)
- SRY (Sex-determining region Y protein): located in, ISS

mitochondrial inner membrane (cellular component, GO:0005743)
- MT-CYB (Cytochrome b): located in, ISS

nuclear speck (cellular component, GO:0016607)
- SRY: located in, ISS

nucleus (cellular component, GO:0005634)
- SRY: located in, ISS
